response to vitamin B3 (GO:0033552)
Rattus norvegicus, miEAA, GO Annotations indirect mature

microRNAs (8):
rno-miR-181a-5p rno-miR-190a-5p rno-miR-21-5p rno-miR-27b-3p rno-miR-30a-5p rno-miR-30b-5p rno-miR-30c-5p rno-miR-34a-5p
